Gene list: SRP1
Organism: Saccharomyces cerevisiae
Source: YeastEnrichr library PPI Hubs BioGRID 2018
Set type: interaction partners of the named gene

Genes (241):
AAD14, ACS1, ACT1, ACTB, ACTG1, AIR2, ALAS1, APE1, APE4, APN1, ARL6IP1, ARP2, ASC1, ATG19, BLMH, BNA6, CALCOCO2, CAMK2D, CAR1, CAT2, CBC2, CBF5, CBS, CCL1, CDC14,
CDC45, CDC5, CDC6, CDC73, CDD1, CKA1, CLB2, CLN3, CMR1, CRM1, CSE1, CSE4, CSL4, CTA1, CUP2, DAZAP2, DHH1, DIG1, DIG2, DIS3, DPB11, DSN1, EAF3, EAF7, ECM31,
EFT2, ERVK3-1, ESA1, FAR1, FBP1, FIP1, FOL2, FUB1, FUS2, GAL11, GCN5, GLE2, GLK1, GLN3, GSP1, HAS1, HEH2, HEM2, HHT1, HHT2, HMO1, HPA2, HPA3, HPR1, HSP10,
HSP104, HSP26, HSP31, HSP82, HUA2, HXK2, IMD2, ISN1, ISW1, KAP123, KAP95, KCTD4, KNS1, KSP1, LSB1, MBIP, MCM21, MCO14, MED2, MED7, MES1, MET3, MEX67, MFT1, MIG2,
MLP1, MLP2, MMS22, MUD1, MX1, NAB2, NAM8, NECAB2, NIF3, NKP1, NMA1, NMA2, NMNAT1, NOP56, NOP58, NOP6, NOP7, NPL3, NUP1, NUP100, NUP116, NUP2, NUP42, NUP49, NUP57,
NUP60, NUP84, OGG1, PAICS, PAP1, PCT1, PDS1, PHO85, PIG2, PML1, PNC1, PNP1, POP3, PSE1, PTC4, PUF2, RAD53, RCO1, RDR1, REB1, REG1, RFC2, RIB3, RKI1, RLF2,
RLM1, RNQ1, RNR4, RNT1, RPC82, RPN11, RPN4, RPS3, RRP4, RRP42, RRP43, RRP45, RRP46, RRP6, RRP8, RTT103, RVB1, RVB2, RXT2, SAC3, SAE2, SAN1, SBP1, SEC18, SET1,
SHE2, SIF2, SIN3, SIR4, SKI6, SLD2, SMB1, SMC6, SMT3, SNP1, SNU56, SNU66, SNZ3, SPB4, SPC19, SPT2, SPT7, SQS1, SRB5, SRC1, SRM1, SRP1, SSB2, STO1, STS1,
SWI5, TAF5, TAF9, TAN1, TDH3, THAP1, THG1, THI4, THO2, THR1, TOM1, TOR1, TPK1, TRA1, TRIM38, TSA2, TVP15, UBC, UBP2, ULP1, UME1, URB2, UTP14, VPS75, WTM2,
WWM1, YAR1, YBR137W, YCK1, YCK2, YHC1, YHR112C, YIP3, YJL218W, YJR056C, YNG2, YNK1, YPL088W, YPR089W, ZBTB32, ZDS1
